Vasculitis of the skin
Homo sapiens, DisGeNET, all sources

UMLS: C0262988
Class: Disease or Syndrome

Score 0.1 to 0.3 (2):
PGM3 TREX1

Score below 0.1, mostly text-mined (19):
C3, IL10, SELE, ACR, GAS6, CBLIF, HLA-DRB1, ICAM1, CFI, CXCL8, IL17A, MIF, NOS3, PTX3, CCL2, TNFSF12, CXCL13, RBM45, TNFSF12-TNFSF13
